Organism: Schizosaccharomyces pombe
Source: PomBase single-locus phenotype annotations

Genes whose perturbation gives this phenotype (3):
- dnm1 (dynamin-related GTPase Dnm1): dnm1delta (deletion, microscopy) PMID:36633091
- emr1 (ermes regulator Emr1): emr1delta (deletion, microscopy) PMID:33483504
- mmb1 (mitochondrial microtubule binder Mmb1): mmb1delta (deletion, microscopy) PMID:36633091

Phenotype: abnormal mitochondrion inheritance during vegetative growth
A cellular process phenotype observed in the vegetative growth phase of the life cycle in which mitochondrion inheritance is abnormal. Mitochondrion inheritance is a cellular process that results in the distribution of mitochondria into daughter cells after mitosis or meiosis, mediated by interactions between mitochondria and the cytoskeleton.
Identifier: FYPO:0000906
Synonyms: abnormal mitochondrial inheritance during vegetative growth
Parent terms: is a abnormal mitochondrial distribution; is a abnormal mitochondrion inheritance
Child terms with annotated genes: abolished mitochondrion inheritance during vegetative growth (2)
